Organism: Xenopus tropicalis
Source: Alliance of Genome Resources disease annotations
Evidence codes: IEA electronic annotation

Associated genes (7):
- tnf (tumor necrosis factor): marker via orthology, IEA based on TNF (Hsa)
- mhc1-uaa (major histocompatibility complex, class I, UA alpha chain): implicated via orthology, IEA based on HLA-B (Hsa)
- mhc1-uca (major histocompatibility complex, class 1, UC alpha chain): implicated via orthology, IEA based on HLA-B (Hsa)
- LOC105946938 (interleukin-1 beta-like): marker via orthology, IEA based on IL1B (Hsa)
- il10 (interleukin 10): implicated via orthology, IEA based on IL10 (Hsa)
- il1b (interleukin 1 beta): marker via orthology, IEA based on IL1B (Hsa)
- il6 (interleukin 6): implicated via orthology, IEA based on IL6 (Hsa) | marker via orthology, IEA based on IL6 (Hsa)

Disease: retinal vasculitis
A vasculitis that is characterized by inflammation of the vascular branches of the retinal artery and has symptom painless decrease of visual acuity, visual floaters, dark spot in vision, decreased ability to distinguish colors, and distortion of images such as linear images.
Identifier: DOID:11563
Parent terms: is a retinal vascular disease; is a vasculitis
